mice
Homo sapiens, Harmonizome dataset GeneRIF Biological Term Annotations

Set type: biological term
Association: gene-biological term associations from literature-supported statements describing functions of genes
Measurement: association by literature curation

Genes (1553):
A2M SPN CACYBP HTRA1 TFE3 FERMT1 CHRNB4 CNN1 ATP1A3 DCXR CXCL9 SLC1A2 DLL4 FCGRT CD247 AGTR2 COP1 ITM2B HYMAI FBXW7 PSEN2 OSCAR ANGPTL5 ACP2 OPCML
ING4 NGF CCL16 SCN9A NTRK2 PRKAG2 FASTK CR1 TRAF1 RELN IRF1 ISG15 PLN SP1 PAPPA HNRNPL EGR1 NTF3 GHRHR SOCS3 THA1P STC1 DGKA MIR206 PTGS1
KDR TBC1D20 CD226 TCF7 PPARA TLN1 NFE2L2 CDK5RAP2 TNC ITGA5 TFAP2C CBLN1 IL2RB CD1C STEAP1 GAB3 IL24 ANKH KCNQ1OT1 PDE5A KLRK1 PRKCA GATA3 FCGR2A SNX12
PTGER1 HOXA1 RCOR1 TAL1 GPI IDO1 TSC1 MYO6 CDKN1A MAPKAPK2 DGAT1 HLA-DOB PLP1 NOTCH1 BCL2L1 LEPROT STAT3 HSD17B10 FKBP5 IL15RA LMO1 TOM1L1 AVP YWHAB FHL2
ENPP1 SYN1 RPS6KA5 ETV7 DYSF IL22 CD34 IGFALS NEB TRPV6 FGF2 KIT PSEN1 ACKR3 HEXB NFASC MIR223 CD3G SDHC SLC1A1 CADPS2 GPR37 PON2 NUMA1 OPRM1
CKB LRAT DNAJC3 SLC26A6 STAT1 APCS CHRNA5 PLTP NDN OGDH CD3E BSG IL1B LIPG PRKCB MMP9 NGFR MAP2K6 PTPRN2 AREG ANPEP MME PLA2G3 B2M SCN8A
GRIN2B MET TYRP1 MEIS2 GUSB TRAF6 KIDINS220 CHUK IGF1R PBK IMPA2 CR2 STK11 MIR342 DLST APOA2 HR PIM1 TBX1 PEBP1 NFAT5 TASP1 SNCA ACVR1 ABCD1
TNFRSF19 TFR2 BATF GAS6 MEPE CHGA APBA1 BRCA2 PPP1R9B GCK F11R KHDRBS1 IL4 GNAI1 GPR55 MAPT NOG GHR RAF1 ADRA1A MFN2 LRRTM3 MIR133B CCL2 CYP2S1
PLAC8 MC4R MDM2 HRAS KLRA1P BBC3 NQO1 NEFL AGER LAMC2 NCSTN DUSP4 MIR125B1 TP53 GCH1 VEGFC BMP2 CSF1 TNFRSF1B CD27 NME2 GDF9 XIAP RTN3 TMBIM6
PTPRVP CXCL14 ACTR3B GRIN3A LIFR TLR3 ANGPTL8 AFF1 TNFRSF4 CACNA1D PLK1 CLN6 RARA GNB5 FLNA MYH10 SELENOS MIR17 CXCL10 SPI1 CFLAR GJD2 ELAVL1 S100A6 ADRB2
AD10 APOA1 LHB ROS1 PALS1 ESR1 MC1R DGKZ GRK4 MN1 TNFSF4 CYP27A1 NHEJ1 RPGR HIF1A TNIP3 NCAM1 NANOGP8 FOXG1 LHX5 ALDH5A1 PDGFC IL11 MLF1 RBP3
GTF2IRD2 GARS1 PPIA CAV2 RB1CC1 TRAF3 LECT2 CYP7A1 TRAF3IP2 AVPR1A IL1A TNFAIP3 HTR2C TPT1 ALOX12 FLT3 JPH3 PTN PGK2 CAMTA1 PROC SLC26A4 FAS ATXN1 GSN
TNNT2 IGFBP5 GNAQ BMPR2 APEX1 SLC26A2 CEBPA ALOX15B INVS IL37 BRAF MYBPC2 CD40LG SPP1 IFNAR2 BIRC7 FEV NPY1R PRKAB1 PBX1 DCN IRF8 CDK5R1 F9 SKOR2
IL6 PNPLA3 CCN2 SLC19A1 CNTF ADM SERPINA1 CDKN1B HMOX1 ACR LEPROTL1 NOD1 STIM1 TNFRSF18 HLA-DRB1 FOSL2 CCL21 AGTR1 AIRE GRK2 CREB1 MIR132 SLC39A14 MYO7A GDF15
GNA11 TOR2A PTCH1 UCP2 CDK5RAP3 GPX7 MIR9-2 CXCR2 ADORA2B KRAS FXYD1 KRT8 SFTPA1 SPRY2 CDKN1C NRIP1 VEGFD GNRH1 TGFBR2 ABCC1 AMH IL17A HIP1 NOX4 HSD17B2
CST3 SCGB1A1 LEPR SLC12A3 MAN2C1 STK39 MIR9-3 DST PDGFD GABRA2 FLT1 LRP5 MAP3K8 PRKAA1 COL1A1 PRNP PAFAH1B2 KCND2 SEMA4A CYP2C19 MYBL2 SOD1 HTT PLCL1 OPN4
PLA2G7 TERT NRF1 NFKBIA IFNA1 INHBC GRM1 FGF10 LDLR CCL5 TNFSF13 OGT CD4 CDHR5 ESRRG APOA5 TM4SF5 CXCL13 HBD HOXB4 CD46 EPCAM UBQLN1 ERBB3 INPP5D
SH2D1A RPGRIP1 MIR125B2 IFI30 CD28 EDAR RC3H1 RYR3 LRP2 CAT BTRC KCNJ6 EDNRB KCNQ4 MAP7 PROK1 CACNA2D2 C3 IMPA1 RBP4 MBP STAG3 ITPR3 SNRNP70 PLAG1
AURKC CEACAM5 XCR1 ANXA4 SMO SHH ADORA2A CD68 LBH SLC6A1 EBI3 ITGAM TLR4 LHX4 MIF KCNJ10 NFKB1 UMOD NTRK1 ATXN3 SOX2 TGFB1 CAST EFEMP1 BHLHE41
KISS1R DBH MIR210 ATOH1 PPARD ID1 REG3A TFAM SPARC TGFBR3 F7 SLC22A5 MIR326 TRIO TCL1A XRN2 NCOA3 HSPD1 FOXP2 SMN1 BACE2 TNFRSF25 SLC16A2 TNFRSF21 MBD2
COX5B HLA-DRB4 SCNN1A LPL PDGFB SENP2 JUN SLC47A2 ZAP70 YWHAQ PENK ABCA1 CRYAB TYROBP LRP1 CCKBR F3 SMAD4 TRPV1 GUCY2D HLA-DRB5 HRH1 FKBP1B IGHD TNFRSF8
TEK RAP2A KL FUT8 SREBF1 IFNA2 HBB CYP2C8 ABCC2 FREM1 P2RY2 TOR1A TPM3 RAB8A VWF COMT SERPINA4 FZD6 HLA-A TFPI2 AQP5 DPPA3 SCNN1B FGF4 RET
S1PR1 KCNA4 ADIPOQ SCN5A TREML1 DBI ACHE PLSCR1 IRAK4 TSPEAR KLF15 LGALS1 BSN IDDM7 KCNQ2 SMN2 SCN10A CD5L SERPINE1 UCHL1 IL23A ARVCF TTR IL9R TGFBR1
CCR7 SFTPD EPHA1 HOXD13 CYP3A4 BMI1 EMX2 PRDM2 BECN1 CDH23 GSK3B ERVW-1 ERCC5 IL36RN E2F3 MSX1 NSD1 BGN NEDD1 SEMA3E TP63 AEBP1 MIR21 RB1 ITGAV
USP14 SCGB3A2 BCR CGA HIP1R ADGRE4P YY1 AR MPO FES PVR AKR1B1 DLX6 ZDHHC17 FTL GUCA1A IDE BSCL2 CDH1 FYN HMGA2 CLDN9 PTGES HMGB1 FCGR2B
GUCY2C HGF MMP2 SLC3A2 GJA5 RBPJ S100A1 NKX2-5 STAM2 IL15 RFX6 TPH2 CAMK2A LMF1 DNM1L PHEX TAS1R3 SLC47A1 VASH1 GZMB SLC12A7 CD40 MIR26A1 UGT1A1 BAP1
TNF APP PSMC1 SNCAIP PIGF SCARB2 TLX1 HMGN1 NPM1 NR3C1 F2R MTOR ADGB CD80 TNNI3 SMOC1 ITGB2 TRA BCL2 WNT7B CYP3A7 ANXA1 HCRTR2 THEMIS2 TUBA1A
LRRK2 HSPB1 GDF2 IL12B PTPN5 KCNH2 PRF1 ITIH3 WNT1 HBEGF ACAN RELA DAPK1 S100A4 CDR1 TF CXCL12 CETP FGF23 HBG1 PLAT EYA4 POU3F4 CACNB4 BTK
PHB1 LDLRAP1 PAX8 PAFAH2 CYP4F2 HOXB13 NPR2 DISC1 ARHGDIB NKX6-1 TRAF2 FCER2 DDAH2 RALBP1 RASD1 AQP2 PARP1 MUC16 TREM2 CSF2 LAMTOR1 MMP7 DCX PURA BMX
CRTC1 ALDOC UBE3A FGFR2 HLA-DOA CD24 SELP CLCNKB DLL1 KIR2DL2 TCF12 PDE4B GHRL IRS1 PLAU SRC STIM2 SRF CDH2 TIMP3 VDR RYR2 SLC6A4 FASLG JAM3
MIR143 CX3CR1 KMT2A ACE2 ADCY3 SST NEFH CLEC7A CASP3 P2RX7 PTGS2 NOD2 BBS4 GH1 MCM7 ATXN7 GCNT3 DDAH1 LTF SPRED2 CCDC28A CACNA1C ATP7A FAT1 LGALS2
CRYGN CACNA2D1 TNFRSF10B ABCC4 IL6ST PIK3CA GIPR LGALS3 S100A2 EZH2 PAX3 NOCT TLX2 EPHA2 HLA-DQA1 PLAUR NRG3 PROX1 DLL3 ADCY8 MIR221 AHI1 CACNA1F THBD DAOA-AS1
VIPR2 TYR MTCP1 CALCA TPM1 FAF1 AGT IL13 JAK3 ZFPM1 NF1 MOG FGF21 MLLT3 LMNA HPR HES5 GSX2 TFF3 TGFBI IGF2 SOCS1 TNFSF13B IDUA IKZF3
MST1R NBN RUNX3 ELAVL4 B3GNT7 SAA1 CHRM4 VLDLR DIXDC1 ALDH2 APOE KLK6 CRP MRC2 DYRK1A CHRNA7 THRB CD22 ABCG1 ALKBH8 FGF8 RAC1 KCNJ11 THPO ADCY7
SNCG TSPAN32 MSH3 EPHA3 ATN1 CD3D ZP2 PTPN6 IKBKG IL25 TNFSF9 FST ST3GAL4 SOX1 AMBP PTH2R RCAN1 GNRHR SOD2 LGALS9 KCNN2 PCSK9 ADAM10 CSTP1 CD36
BMP15 MIR212 NRG1 BACE1 ADIPOR1 CTSK HOXA9 DEFB4A SYNGAP1 HHIP NEDD9 FRG1 SERPINB4 APH1A THRA ADORA1 XRCC4 MMP14 FPR2 ABL1 DHCR24 MSX2 KRT14 ERBB2 MAZ
NSDHL ABCG2 CDK4 CXCR4 CCN6 DRD1 CYP2C18 MUC1 CHEK2 GABARAPL2 PRDX3 KLF3 ZP3 RHO THBS1 CCNA1 AKT1 SLC2A2 MED25 GATA2 FERMT3 SLIT3 NR4A1 CD274 LDHA
CFAP221 AHSP NOS2 ATP1A1 MT2A BCL2A1 IRS2 IKBKB IL17RA EPS8 BAIAP2 CTNNB1 BDNF SLAMF1 PHOX2B DRD2 APOM PTPRZ1 CHD1L MRC1 ORAI1 AMIGO2 ATP1A2 IL2RG PTP4A3
IGFBP3 ASPSCR1 CD47 CDKN2C DRD5 MTFR1 LIPC KLF4 ETV6 GATA4 CST6 LCAT HFE GAL CHAT NFATC2 IGF2BP1 ZSCAN10 ADAM15 HECW1 CCL4 RS1 BRD2 ESR2 AMPH
ANGPTL4 MITF TNDM NLRP3 SERPINF1 TWIST1 PPM1D CEBPB CASP2 SERTAD3 TIMP1 HSF1 RGS5 CD83 HAVCR2 FGFR3 CSF1R SRR MAN2A1 IL9 NEWENTRY PEG3 KRT10 HCCS NR1I3
SULT2B1 FLT4 CYP2J2 ALOX15 TRAV24 HTR2A C1S TLR6 TBX21 HLA-DPB1 AHSG ANGPT1 SLC9A1 TXN TIMD4 SLC4A1 VHL IFNAR1 PROM1 PLG AKR1B10 EIF4B STEAP2 PRKACA MIR27B
TARDBP ARRB2 MGMT PDXK PKD1 UCP3 GTF2I PLXND1 AIFM1 SMARCC1 PMP22 WNT2 APOC2 RGS4 TRPM8 SDC1 HSPA12B CLU SAMSN1 MAPK1 SNAI1 PRKCQ PAFAH1B1 GLUD1 NR4A2
ITGA6 FGF19 GSTA4 CCN1 FABP7 CRHR1 EID1 INSM1 ERBB4 HP MMP11 CD37 APOA4 NF2 PRL REN SRI IFNB1 AXIN1 GREM1 NBEA CD44 CCL3 EN2 CYP26B1
MAP2K1 MAP2K2 BLM OGN MFAP5 CDX2 MUSK APC ITIH1 MIR222 IL27 PGF IFNG MAPK7 ITK ZBTB20 RNF13 FXN HLA-B STAT5B SHC1 CAV1 ACP3 ST14 MYCN
NODAL SMAD5 BBS1 PEX2 TRO SLC6A5 MSTN GDNF GABRA4 GATA1 NTM CYBB ADAM17 BRD4 DHPS DPP4 PAX5 IL21 ATF2 FLI1 UTS2 IL36A BIRC5 ATM CDT1
AICDA ICAM1 SEMA7A DTNA LIMK2 GABRG2 COL18A1 IFNGR1 ITLN1 GAST CEP19 ADCYAP1R1 MYC DLX5 SLC29A1 RAG2 ZFX DMPK TREM1 PPARGC1A PIK3CG SH3RF1 ESD PRKCH KCNN4
F8 GNAS NPC1L1 RXRA SOD3 CACNB1 PRKCD TK1 CCN3 TICAM1 SYK RRAD TFPI PID1 GLRA1 LILRB4 CSF3 PKD1L2 CBS GJB1 TNFSF12 SLC2A4 NOS3 KLK3 PTH1R
ACTA1 LTB4R TGM2 KLRG1 DLX2 PON1 CCL18 NOTCH2 PPT1 VCAM1 PFN1 PEX11A LEP APOB CD59 ARHGAP15 FOXD3 ITGAX PTEN KRT18 CSF3R IL5 FADD APBA2 SAAL1
KLF2 ERVFRD-1 FOXO1 PTGDS AGAP2 ARC IL3 TNFSF14 ADAMTS13 TSHR BIN1 PRKAA2 FBLN5 SNAI2 BRCA1 TNNI2 IL18BP SP4 ABCB1 LTA CYP2D6 AHR FOXP3 RPE65 FGF9
CASP9 NR4A3 CXCR3 PRKAR1A NPSR1 RAD17 IL13RA2 CELSR1 ACTC1 HCRT RGS9 BCL9L TRAF4 HSPA4 PDCD1 WNT5A ENPP2 STAT6 HSPB2 CCNT1 TACR1 EPO POSTN RETN MYH2
PTPRA CHRNA3 DHCR7 CD19 CSPG4 GRIN1 CST7 ELANE GLI3 IRF4 CCNDBP1 DAB2 NR1I2 NOTCH3 PPP2R3C RUNX1 LTB PPARG KEAP1 FLG EPOR SFTPA2 RETNLB VEGFA DLX3
PICALM ABCA4 CFH SIRT1 EPAS1 ROR1 TCF4 STIL SOX4 RHOA CLN3 SSPN TAAR1 NELL1 SCN2A IL1RN NEK8 GBP1 PSG2 CDKN2A MPZ IER3 MAP3K3 GPX1 ATP13A2
ENTPD1 SOST HIF3A CACNA1A IL7R PF4 RECQL4 SELE FFAR1 TALDO1 GJA1 NOS1 MAF THY1 CD207 ACTL7A CCDC148 PCDH15 BCHE TECTA INS GALNT3 ARMS2 NTS SLC18A2
NES DAOA AQP4 PCNT JAK2 PIK3CB LAMA2 ZP4 RLN2 RASSF3 PLCG2 GCG RDH8 SOCS5 TNFRSF6B FMR1 P2RY6 CHEK1 BMP4 SP3 YAP1 ID2 TRB NUP98 PDPK1
GABRA3 HNF4A RTN4R CNP INSR TLR7 EGFR STC2 SLPI COMP SALL2 ZEB2 SGMS2 CARTPT IGFBP6 HPSE2 IGF1 JAG2 S100A12 LRP6 TP73 IAPP FANCL ZNF300 ITGB1
APOC1 SERPINB3 HLA-G HEY1 SAT1 EIF2AK2 NR3C2 IL31 WRN PIN1 SPG7 EWSR1 CFTR NR2E1 MAPK8 CSNK2B L1CAM PLAGL1 MUC17 ANXA5 SCN1A LY96 PCLO TXNRD2 COL1A2
CAMK4 RORA MIR155 CLDN3 MMP1 ZACN TGFBRAP1 MYH9 MICA TIMP2 SGK1 MPV17 SCARB1 ENHO XCL1 NPTX2 TSPY1 CREBBP SERPINE2 HPSE ALPK1 VSX1 CFL1 PRPH SIRPA
HTR1A DCTN1 CTLA4 PGR RLN1 PRPF3 MAPK9 SHANK2 MIR520E AURKA SNAP91 PON3 FSHR DGKD SLC1A6 WLS SSB CDV3 HDAC2 ACE IGFBP1 SLC18A3 SIM1 G6PC2 SCRIB
DEFA5 PTPRC MALT1 FGFR4 SLC8A1 FOS IGFBP2 CCND1 ABL2 CRH DLD DGAT2 ISL2 FCGR1A PTPRE IL2 TLR9 REST GHRH KCNJ2 MECP2 POMC REL CD1D GPX2
CCR2 NTN1 ADCY1 OXT MYPN ICOS RSPO1 FCAR OGA SIRT6 IDH1 HES1 OGG1 CHRNA4 SLITRK6 CKM CYP2E1 AOC3 TRIP11 BHMT PDGFRA CYP2A6 S100B THEMIS CIITA
LIF NPAS3 SHBG ADIPOR2 TBX3 SLC7A1 EDN1 GCGR MYLIP IL10 ELN FUS DMD POPDC3 HNF1A PTPN11 PDGFRB CYP19A1 MGAT2 NR2C2 TRPC1 ATF3 GLA MYD88 PTH
DNASE1 CBFB FOXA1 USF1 SLC15A1 ATP8B1 TLR2 TNFRSF11A F2 MAPK14 MIR483 FGF7 POU5F1 MOSPD3 HLA-DQB1 CLDN5 ITGB3 GZMA CCR5 MYOC IL7 TGFA FECH ERF CXCR1
HBP1 CLIP1 LGR5
